dCTP diphosphatase activity
Arabidopsis thaliana, Gene Ontology annotations

Catalysis of the reaction: dCTP + H2O = dCMP + H+ + diphosphate.

Identifier: GO:0047840
Synonyms: dCTP pyrophosphatase activity
Parent terms: is a nucleoside triphosphate diphosphatase activity
Aspect: molecular function
Evidence codes: IEA electronic annotation

Genes annotated directly (1):
- AT3G25400 (dCTP pyrophosphatase-like protein): enables, IEA
